GO term: protein metabolic process
Species: Homo sapiens
Database: Gene Ontology annotations
Description: The chemical reactions and pathways involving a protein. Includes protein modification.
Identifier: GO:0019538
Synonyms: cellular protein metabolic process; cellular protein metabolism; protein metabolic process and modification; protein metabolism; protein metabolism and modification
Parent terms: is a macromolecule metabolic process; is a primary metabolic process
Child terms with annotated genes: ferredoxin metabolic process (1); translation (466); proteolysis (526); Notch receptor processing (9); glycoprotein metabolic process (322); hemoglobin metabolic process (6); protein repair (8); protein catabolic process (821); protein modification process (1406); lipoprotein metabolic process (63); amyloid precursor protein metabolic process (21); prosthetic group metabolic process (6); protein maturation (562); protein biosynthetic process (466); insulin metabolic process (14); cytochrome metabolic process (7); amyloid fibril formation (29)
Aspect: biological process
Further genes annotated only to more specific terms: 3253
Evidence codes: IDA direct assay

Genes annotated directly (3):
- BAG2 (BAG cochaperone 2): acts upstream of or within, IDA PMID:9873015
- NECAB3 (N-terminal EF-hand calcium binding protein 3): involved in, IDA PMID:12780348
- NUMBL (NUMB like endocytic adaptor protein): involved in, IDA PMID:20079715
